Organism: Homo sapiens
Source: ChEA3 tissue library, heart
Content: genes co-expressed with the factor in samples of this tissue

Co-expressed genes (300):
EIF2AK4, ZNF528, ZNF646, ZNF582, ZNF30, INTS4, PUS7, RP11-57K17.1, RAD51D, BTC, ASB6, CYP2F1, RP11-603J24.7, OR2J2, HAVCR1, CTD-2290P7.1, GPR26, CLEC7A, ORC6, CH17-64J14.4, AP5S1, RHOT1, SLC15A2, PGBD4, CELP,
LCP1, ATP9B, GABRB3, RPS6KB1, DNAH2, AACS, CLDN4, CEP68, KLHL42, MPST, SRRT, FADS3, CARM1, PSMA2, SEL1L, LETM1, AC024560.3, ZNF766, TRMT44, FYCO1, SPTB, LRRK1, COL12A1, FCGR2A, BICC1,
CTD-2309H9.4, SPTLC1P4, RNF10P1, RP11-132E11.3, VDAC1P9, AC027124.3, LA16C-17H1.3, RP13-77O11.12, RP13-77O11.8, SSX15P, RP11-439I14.3, RP11-166B2.9, RP11-680G24.7, RP11-958N24.4, CTA-415G2.2, RP11-586D5.3, DYNLL1P5, NDUFS5P2, OPN1LW, RPL17P12, RP5-866L20.2, LSM6P2, RPL21P9, RP11-342M3.2, RP11-2P2.1,
MIPEPP2, RP11-123J14.4, AC013403.13, SUCLA2P2, CTC-360J11.5, RP11-318G8.1, RP11-848D3.4, FAT1P1, RP11-107P7.1, PABPC1P5, OR51F3P, AC005786.3, OR2T10, RP11-496I2.8, OR51S1, SOCS2P2, TAAR1, ADAD1P2, RP11-440D17.2, CTD-2008P7.5, RP11-643A5.1, CTD-2324A24.2, OR2M3, OR5AM1P, FAM8A5P,
ELOCP18, HMGB1P25, RP11-80F22.8, RPL7P34, NDUFB4P4, RP11-286H14.1, SDAD1P3, AC091069.1, AC136896.2, IGLVIV-59, OR51A5P, OR52J2P, YPEL5P1, HLA-S, PRSS3P3, RP11-361M10.4, OR51A6P, RPL17P35, GTF2IP22, KRABD5P1, RP11-779O18.4, OR51N1P, RP11-502F1.2, AC002127.2, RP13-228J13.9,
RP11-59K5.1, AC007253.1, DNAJA1P1, AC007967.4, PSAT1P4, RP11-589B3.7, HSD17B7P1, OR52A5, MARK2P5, CTC-394G3.1, OR51D1, RP11-332E4.1, RP13-644M16.1, DEFB107B, USP17L19, RP11-1109M24.15, SNRPGP19, RP11-344N17.11, RP11-146P2.1, OR10R1P, DUTP3, CTC-280C13.1, AC011998.2, AF228730.5, CDY22P,
REXO1L2P, RP11-421N10.1, CCNB1IP1P2, ATP5F1AP4, GPN3P1, RFC5P1, RP11-576N17.6, PRELID3BP10, RPS26P5, XXBAC-BPG118E17.10, RP11-648M2.1, CTD-2533G20.1, RP11-627D16.2, RP6-204F4.2, RP11-290L1.7, LL22NC03-30E12.13, OR11H2, RPS23P4, RP11-759A9.2, IPPKP1, KRTAP4-8, RP11-345K9.3, OR10T1P, RP11-348M3.2, RPS19P6,
RP6-14C6.3, AC011225.1, IFNWP5, RP11-815I9.3, CLUHP8, FTLP18, KRTAP19-4, OR4C12, OR8I2, OR9M1P, RARRES2P7, RP1-101K10.4, RP11-23B5.2, RP11-497J7.1, RP11-651H2.1, RP11-767C6.1, RP11-822E23.5, RP11-960H2.1, RPS28P1, TUBB4BP6, HIGD1AP2, OR5B19P, BOLA3P3, OR4A17P, PLEKHG7,
IFNA7, RBPJP7, RP11-864G5.7, SLC2AXP1, OR4K1, RP11-101P17.14, RP11-292K15.1, MTND4P3, RP11-146F11.2, RP11-467D10.2, OR51A7, OR52Z1, OR51A2, OR51F4P, OR7E97P, SNRPGP11, CTD-3093M3.1, RP11-219H23.2, AC016907.2, CTD-2210A23.1, RP11-440L16.1, RP11-1396O13.22, AC007115.3, AC062016.1, ATP6V0E1P4,
CTD-2014N11.3, CTD-2206N4.1, DEFB107A, IGLJ7, OR2AS1P, OR51F5P, OR52E1, RAB28P4, RP11-200A13.3, RP11-309H21.4, RP11-341A22.1, RP11-463M14.1, RP11-554L12.3, RP11-654F3.1, TRAV7, WARS2P1, AL050303.11, RPL12P46, MTND4LP17, MTCO3P10, RP11-362B23.1, RP11-46D6.5, RPL29P29, CXorf66, DUX4L10,
DUX4L11, DUX4L14, DUX4L15, OR8K4P, RBMY2QP, RP11-174C7.3, SPTLC1P3, EIF4A1P3, RP11-189G24.2, AC106901.1, RP11-810F22.1, USP17L10, XKRY, AC152010.1, OR51H1, C1QBPP1, OR51F1, AC017104.4, BOLA3P2, AC000362.1, USP9YP1, RP11-196D18.2, RP11-474O21.2, ZNF519P2, PHB1P14,
NF1P12, PSMC1P13, AC010525.5, OR4K12P, RP11-432M8.14, RP11-843B15.1, MAPKAPK5P1, AC103563.7, RP11-2L13.1, PRAMEF15, CH17-212P11.6, GS1-388B5.6, ELOCP32, UBA52P9, RP11-419C5.3, OR51G2, RP11-757O6.7, RP11-111A24.2, RP11-485O14.1, HIGD1AP5, CRIPTOP1, RP3-431C21.1, NR1H5P, ELOCP23, RP11-361A23.1

Transcription factor: ARNT2 (aryl hydrocarbon receptor nuclear translocator 2)
